# peptidase activity

Organism: Saccharomyces cerevisiae S288C
Source: Gene Ontology annotations
Aspect: molecular function
Evidence codes: IBA biological aspect of ancestor; IDA direct assay; IEA electronic annotation; IGI genetic interaction; IMP mutant phenotype

Catalysis of the hydrolysis of a peptide bond. A peptide bond is a covalent bond formed when the carbon atom from the carboxyl group of one amino acid shares electrons with the nitrogen atom from the amino group of a second amino acid.

Genes annotated directly (7):
- DUG1 (metallodipeptidase): enables, IBA
- DUG2 (glutamine amidotransferase subunit DUG2): enables, IGI with MET17 PMID:17179087; IBA; IEA
- DUG3 (glutamine amidotransferase subunit DUG3): enables, IGI with MET17 PMID:17179087
- PEP4 (proteinase A): enables, IDA PMID:7002931
- SEC11 (signal peptidase complex catalytic subunit SEC11): enables, IMP PMID:10206957; IEA; IBA
- SPC2 (signal peptidase complex subunit SPC2): contributes to, IMP PMID:10921929
- YFR006W (putative Xaa-Pro dipeptidase): enables, IBA

Genes annotated directly: enables, IEA (7):
GPI8 IMP1 PRP8 RPN11 RPN8 RRI1 STE24

Further genes annotated to more specific terms (128):
YLR035C-A, UBP2, YOL103W-B, YPS6, BAR1, YGR038C-B, YSP3, UBP7, ECM38, YLR157C-B, YME1, PUP1, YUH1, YDR098C-B, YML045W, UBP8, YGR161C-D, MAS1, YLR227W-B, YPR137C-B, ATG4, MAS2, LAP3, MKC7, TRE2,
YPF1, MAP1, YMR050C, YNL284C-B, DAP2, PIM1, ULP1, YPS3, YDR210C-D, MIY2, APE2, YOL057W, YDR261C-D, OTU1, MCA1, AFG3, YDR365W-B, COR1, ICP55, ATP23, OTU2, PRE2, YML039W, KEX2, MSP1,
UBP15, YJR029W, YPS1, KEX1, UBP16, FRA1, YBL005W-B, AAP1, PCP1, ULP2, APE3, IMP2, YER138C, TRE1, PRE3, STE13, SSY5, PRD1, VPS70, RRT12, MAP2, WSS1, NMA111, UBP1, ATG42,
RPN1, YDR415C, RBD2, RIM13, YPR158W-B, YPS7, UBP3, YOR142W-B, YER160C, TMA108, YDR316W-B, PRB1, SOM1, CYM1, YMR045C, SAD1, UBP5, UBP14, YBR012W-B, ZPS1, OMA1, YOL153C, STE23, DDI1, YNL054W-B,
YPR158C-D, MIY3, NAN1, APE1, YGR027W-B, ESP1, APE4, UBP11, YHR214C-B, UBP6, PFF1, QCR2, UBP13, DOA4, CPS1, LAP2, RCE1, OCT1, YPL257W-B, YJR027W, UBP10, AXL1, YPS5, RPN2, UBP12,
UBP9, PRC1, YTA12

Identifier: GO:0008233
Synonyms: hydrolase, acting on peptide bonds; peptide hydrolase activity; protease activity
Parent terms: is a hydrolase activity; is a catalytic activity, acting on a protein
Child terms with annotated genes: endopeptidase activity (85); ATP-dependent peptidase activity (5); cysteine-type peptidase activity (31); serine-type peptidase activity (18); metallopeptidase activity (38); exopeptidase activity (29); omega peptidase activity (4); ubiquitin-like protein peptidase activity (26); aspartic-type peptidase activity (40); threonine-type peptidase activity (6)
